Transcription factor: SOX15 (SRY-box transcription factor 15)
Species: Homo sapiens
Database: ChEA3, ARCHS4 co-expression library
Content: the 300 genes whose expression follows the factor's most closely across public RNA-seq samples

Co-expressed genes (300):
PRAMEF18, PRAMEF19, FOXR1, BECN2, TPRX2, PRAMEF22, PRAMEF6, KHDC1L, PRAMEF5, TPRX1, CDH3, DPPA3, ZSCAN5B, ANXA8, DPRX, GJB3, PRAMEF15, PRAMEF20, PRAMEF26, KHDC3L, GJB5, DPPA3P2, KRT5, PRAMEF17, ANXA8L1,
FGFBP1, ACTL8, TENT5B, PRAMEF9, ZNF735, DUXA, PRAMEF4, KRT17, HNRNPCL3, KHDC1P1, BNC1, SERPINB5, PRAMEF27, IRF6, KRT14, C1DP2, BRDT, ZNF723, TRIM60, BIK, DUXB, GDF9, TRIM29, PRAMEF25, COL17A1,
NLRP9, ALPG, ARGFX, KLF17, SFN, ZP4, ZNF280A, RHOD, KRT6A, FAM151A, LAMB3, TCL1A, DPPA5, NLRP13, TUBBP5, CCNE1, PRAMEF11, TRIM75, C1DP4, ZSCAN4, OOEP, DNAJC15, PLEK2, IGHEP1, LAMC2,
UBTFL5, NLRP4, PKP1, ZP2, TP63, NECTIN1, FIGLA, ITGB4, DSG3, TNS4, ACCSL, KLRG2, S100A16, MOS, TUBB7P, ESRP1, PDCL3, PKP3, IL20RB, DPPA2, CFAP58, TUBB8B, KPNA7, GJB2, ZAR1L,
PADI6, ARTN, OOSP2, AURKA, SERINC2, GIP, JUP, NLRP2, ARL4D, ZNF296, IZUMO1R, TUBB8P7, GPR87, SSU72L3, CBLC, ZIM3, LEUTX, DCUN1D5, OR8G5, IL17B, MYBL2, LAMA3, PERP, BCL2L10, CLCA2,
KLK5, PTHLH, ZNF679, NAA11, KRT6B, PABPN1L, WEE2, MBD3L2, TEAD4, HAS3, KLF5, EIF4A3P1, DNMT1, BOD1, AURKC, PRSS41, PCP4L1, HDGFL1, GRHL3, ZNF840P, FAM162B, PDPN, DUSP7, MKRN6P, DNMT3L,
EBLN1, UBTFL3, RAB25, HSF2BP, HNRNPA1P8, A4GALT, TUBB8P9, ITGA6, ZP3, TUBB8P4, TPRXL, S100A14, TGM1, PNLIPRP3, NCAPD2P1, KRT16P6, PRR23B, UTF1, LYPD3, TRIM61, ALG1L15P, S100A2, KLK8, TRIM77, CCNB1,
GJB4, UBE2C, GEMIN5, TUBB8P10, SH2D4A, GPR39, SPATA2, CYP2S1, H1-8, MICALL1, PKD1L3, LRRC8A, ADGRF4, FAT2, KRT7, CRYBG2, SPDYC, SEMA3F, NANOS3, PRAMEF33, ABCC6P1, KRT16, HNRNPCL4, TUBB8, BMP15,
UBTFL1, IVL, BAIAP2L1, WDR5, ZNF728, H1-1, NLRP11, SACK1H, DMKN, LIMA1, CENPA, VN1R87P, GNA14, PPL, SNAPC2, GATA6, CLTB, LGALS7, ALS2CL, NANOGNB, SLC6A5, TCL1B, RBPMS2, CPA4, PHLDA3,
UPP1, PTGES, CDC20, FAM220A, CDK7, KCTD11, PPP1R13L, PCNA, SPRR1B, MPC1L, MICAL2, SSU72L5, NLRP5, PLCH2, EFNB1, DSC3, ATP1B3P1, SLC3A2, RPP25, GINS3, NDUFAB1, PKMYT1, CCNA1, ZFP42, SH2D5,
ALOXE3, SNAI1P1, TMIE, CERS3, ZAR1, F11R, PNLDC1, BTG4, MST1R, LARGE2, SSU72L6, HES2, SERTAD3, TLE6, TUBB8P8, TUBB8P6, HPDL, FERMT1, SPINT2, S100A10, RAD51, JAG2, TMEM92, ZNF534, HJURP,
AJUBA, SDC1, FRAT2, ADRM1, CKS1B, TRIM77BP, SUPT20HL2, SUSD2, SIAH1, DSP, UNG, BAIAP2, REC114, MRPL12, AHNAK2, CSTA, OXT, PLK1, TINAGL1, SPRR1A, S100A13, SACK1B, ABCD1P5, OIP5, SRM
